# UCAGGGC

Organism: Homo sapiens
Source: miEAA, miRBase Seed family mature

microRNAs (1):
hsa-miR-3127-5p
